Lafora disease 2
Caenorhabditis elegans, Alliance of Genome Resources disease annotations

A Lafora disease that has material basis in homozygous or compound heterozygous mutation in the NHLRC1 gene, which encodes malin, on chromosome 6p22.

Identifier: DOID:0061211
Synonyms: EPM2B; MELF2; myoclonic epilepsy of Lafora 2; progressive myoclonic epilepsy 2B
Parent terms: is a Lafora disease
Evidence codes: IEA electronic annotation

Associated genes (1):
- F40G9.19 (RING-type domain-containing protein): implicated via orthology, IEA based on NHLRC1 (Hsa)
